Curated Gene Ontology annotations of one organism
Evidence codes: ISS sequence or structural similarity

glycerol kinase activity (molecular function, GO:0004370)
- glpK (Glycerol kinase): enables, ISS

magnesium ion binding (molecular function, GO:0000287)
- cof (HMP-PP phosphatase): enables, ISS

phosphatase activity (molecular function, GO:0016791)
- cof: enables, ISS

protein homodimerization activity (molecular function, GO:0042803)
- hemF (Oxygen-dependent coproporphyrinogen-III oxidase): enables, ISS

ubiquitin protein ligase activity (molecular function, GO:0061630)
- ipaH9.8 (E3 ubiquitin-protein ligase ipaH9.8): enables, ISS

ubiquitin-protein transferase activity (molecular function, GO:0004842)
- ipaH9.8: enables, ISS

glycerol metabolic process (biological process, GO:0006071)
- glpK: involved in, ISS

protein K27-linked ubiquitination (biological process, GO:0044314)
- ipaH9.8: involved in, ISS

protein K48-linked ubiquitination (biological process, GO:0070936)
- ipaH9.8: involved in, ISS

symbiont-mediated suppression of host innate immune response (biological process, GO:0052170)
- ipaH9.8: involved in, ISS

extracellular region (cellular component, GO:0005576)
- ipaH9.8: located in, ISS

host cell cytoplasm (cellular component, GO:0030430)
- ipaH9.8: located in, ISS

host cell cytosol (cellular component, GO:0044164)
- ipaH9.8: located in, ISS

host cell nucleus (cellular component, GO:0042025)
- ipaH9.8: located in, ISS

Organism: Shigella boydii CDC 3083-94
